Organism: Gallus gallus
Source: Gene Ontology annotations
Aspect: biological process
Evidence codes: ISS sequence or structural similarity; NAS non-traceable author statement

Genes annotated directly (2):
- NBN (nibrin): involved in, ISS
- NFKBIA (NFKB inhibitor alpha): involved in, NAS PMID:8441412

Further genes annotated to more specific terms (22):
- A0A8V1A6N8
- AQP1 (aquaporin 1)
- B4GALT7 (beta-1,4-galactosyltransferase 7)
- CD74 (CD74 molecule)
- CDC73 (cell division cycle 73)
- CDK6 (cyclin dependent kinase 6)
- DAB2IP (DAB2 interacting protein)
- DDR2 (discoidin domain receptor tyrosine kinase 2)
- E2F1 (E2F transcription factor 1)
- EREG (epiregulin)
- FN1 (fibronectin 1)
- FTH1 (ferritin heavy chain 1)
- IGF1 (insulin like growth factor 1)
- IL8L2 (interleukin 8 like 2)
- MIF (macrophage migration inhibitory factor)
- MYC (v-myc avian myelocytomatosis viral oncogene homolog)
- NF1 (neurofibromin 1)
- PAWR (pro-apoptotic WT1 regulator)
- SFRP1 (secreted frizzled related protein 1)
- TP53INP1 (tumor protein p53 inducible nuclear protein 1)
- TRIM32 (tripartite motif containing 32)
- WNT2 (Wnt family member 2)

GO term: regulation of fibroblast proliferation
Any process that modulates the frequency, rate or extent of multiplication or reproduction of fibroblast cells.
Identifier: GO:0048145
Parent terms: is a regulation of cell population proliferation
Regulates: regulates fibroblast proliferation
Child terms with annotated genes: positive regulation of fibroblast proliferation (12); negative regulation of fibroblast proliferation (11)
